TG(22:0/18:1(11Z)/20:3(5Z,8Z,11Z))
Homo sapiens, Harmonizome dataset HMDB Metabolites of Enzymes

Link: http://www.hmdb.ca/metabolites/HMDB46488
Set type: metabolite
Association: protein-metabolite associations by manual literature curation
Measurement: association by literature curation

Genes (34):
- APOA1 (apolipoprotein A1)
- APOA4 (apolipoprotein A4)
- APOA5 (apolipoprotein A5)
- APOB (apolipoprotein B)
- APOC3 (apolipoprotein C3)
- APOE (apolipoprotein E)
- CD36 (CD36 molecule (CD36 blood group))
- CEL (carboxyl ester lipase)
- CES1 (carboxylesterase 1)
- CETP (cholesteryl ester transfer protein)
- CPT1A (carnitine palmitoyltransferase 1A)
- CPT1B (carnitine palmitoyltransferase 1B)
- CPT2 (carnitine palmitoyltransferase 2)
- DGAT1 (diacylglycerol O-acyltransferase 1)
- DGAT2 (diacylglycerol O-acyltransferase 2)
- LIPA (lipase A, lysosomal acid type)
- LIPC (lipase C, hepatic type)
- LIPE (lipase E, hormone sensitive type)
- LIPF (lipase F, gastric type)
- LIPG (lipase G, endothelial type)
- LPL (lipoprotein lipase)
- MGLL (monoglyceride lipase)
- MOGAT1 (monoacylglycerol O-acyltransferase 1)
- MOGAT2 (monoacylglycerol O-acyltransferase 2)
- MOGAT3 (monoacylglycerol O-acyltransferase 3)
- MTTP (microsomal triglyceride transfer protein)
- P4HB (prolyl 4-hydroxylase subunit beta)
- PLB1 (phospholipase B1)
- PNLIP (pancreatic lipase)
- PNLIPRP1 (pancreatic lipase related protein 1)
- PNLIPRP2 (pancreatic lipase related protein 2 (gene/pseudogene))
- PNPLA3 (patatin like domain 3, 1-acylglycerol-3-phosphate O-acyltransferase)
- PNPLA4 (patatin like domain 4, phospholipase and triacylglycerol lipase)
- SLC27A1 (solute carrier family 27 member 1)
